microRNA set: Carotid artery disease
Species: Homo sapiens
Database: miEAA, MNDR precursor

microRNAs (545):
hsa-mir-599, hsa-mir-432, hsa-mir-449c, hsa-mir-593, hsa-mir-1246, hsa-mir-3163, hsa-mir-505, hsa-mir-26a-1, hsa-mir-18a, hsa-mir-511, hsa-mir-600, hsa-mir-933, hsa-mir-378g, hsa-let-7d, hsa-mir-1302-6, hsa-mir-648, hsa-mir-429, hsa-mir-611, hsa-mir-185, hsa-mir-500b, hsa-mir-379, hsa-let-7a-2, hsa-mir-526b, hsa-mir-544a, hsa-mir-519c,
hsa-mir-526a-1, hsa-mir-595, hsa-mir-224, hsa-mir-183, hsa-mir-15a, hsa-mir-3179-3, hsa-mir-211, hsa-mir-519a-1, hsa-mir-1915, hsa-mir-27a, hsa-mir-636, hsa-mir-608, hsa-mir-520c, hsa-mir-346, hsa-mir-128-1, hsa-mir-641, hsa-mir-329-2, hsa-mir-210, hsa-mir-557, hsa-mir-128-2, hsa-mir-196a-2, hsa-mir-129-2, hsa-mir-296, hsa-mir-34c, hsa-mir-1-1,
hsa-mir-433, hsa-mir-551a, hsa-mir-488, hsa-mir-490, hsa-mir-1207, hsa-mir-564, hsa-mir-26b, hsa-mir-767, hsa-mir-30a, hsa-mir-671, hsa-mir-2355, hsa-mir-361, hsa-mir-24-2, hsa-mir-302d, hsa-mir-633, hsa-mir-485, hsa-mir-335, hsa-mir-325, hsa-mir-136, hsa-mir-508, hsa-mir-421, hsa-mir-550a-3, hsa-mir-526a-2, hsa-mir-548a-2, hsa-mir-497,
hsa-mir-422a, hsa-mir-570, hsa-mir-1202, hsa-mir-509-1, hsa-mir-548d-2, hsa-mir-32, hsa-let-7f-2, hsa-mir-567, hsa-mir-135b, hsa-mir-520b, hsa-mir-365b, hsa-mir-520a, hsa-mir-202, hsa-mir-592, hsa-mir-331, hsa-mir-450a-1, hsa-mir-339, hsa-mir-139, hsa-mir-523, hsa-mir-10a, hsa-mir-1181, hsa-mir-668, hsa-mir-3196, hsa-mir-610, hsa-mir-29c,
hsa-mir-627, hsa-mir-93, hsa-mir-205, hsa-mir-378b, hsa-mir-655, hsa-mir-16-2, hsa-mir-1297, hsa-mir-527, hsa-mir-506, hsa-mir-192, hsa-mir-1229, hsa-mir-1180, hsa-mir-106a, hsa-mir-378d-2, hsa-mir-550a-1, hsa-mir-1245a, hsa-mir-522, hsa-mir-103b-2, hsa-mir-299, hsa-mir-133a-2, hsa-mir-29a, hsa-mir-365a, hsa-let-7e, hsa-let-7a-1, hsa-mir-499a,
hsa-mir-337, hsa-mir-495, hsa-mir-124-3, hsa-mir-216b, hsa-mir-1231, hsa-mir-452, hsa-mir-124-1, hsa-mir-151b, hsa-mir-28, hsa-mir-532, hsa-mir-744, hsa-mir-484, hsa-mir-301a, hsa-mir-520e, hsa-mir-662, hsa-mir-200a, hsa-mir-297, hsa-mir-196a-1, hsa-mir-423, hsa-mir-298, hsa-mir-7-1, hsa-mir-15b, hsa-mir-92b, hsa-mir-138-2, hsa-mir-376a-2,
hsa-mir-516b-2, hsa-mir-449a, hsa-mir-181b-2, hsa-mir-1302-4, hsa-mir-1302-3, hsa-mir-195, hsa-mir-134, hsa-mir-2861, hsa-mir-661, hsa-mir-500a, hsa-mir-99b, hsa-mir-217, hsa-mir-874, hsa-mir-4306, hsa-mir-3148, hsa-mir-103a-2, hsa-mir-302f, hsa-mir-1471, hsa-mir-518c, hsa-mir-431, hsa-mir-184, hsa-mir-374b, hsa-let-7b, hsa-mir-515-1, hsa-mir-214,
hsa-mir-378f, hsa-mir-146b, hsa-mir-181d, hsa-mir-125b-1, hsa-mir-451a, hsa-mir-147b, hsa-mir-212, hsa-mir-605, hsa-mir-23b, hsa-mir-188, hsa-mir-502, hsa-mir-362, hsa-mir-340, hsa-mir-885, hsa-mir-941-1, hsa-mir-196b, hsa-mir-521-1, hsa-mir-1260a, hsa-mir-640, hsa-mir-1305, hsa-mir-153-2, hsa-mir-132, hsa-mir-519e, hsa-mir-144, hsa-mir-193b,
hsa-mir-300, hsa-mir-521-2, hsa-mir-498, hsa-mir-1827, hsa-mir-629, hsa-let-7c, hsa-mir-658, hsa-mir-21, hsa-mir-510, hsa-mir-338, hsa-mir-520h, hsa-mir-646, hsa-mir-222, hsa-mir-186, hsa-mir-378h, hsa-mir-637, hsa-mir-221, hsa-mir-513b, hsa-mir-524, hsa-mir-182, hsa-mir-1236, hsa-mir-20b, hsa-mir-625, hsa-mir-544b, hsa-mir-622,
hsa-mir-1256, hsa-mir-105-1, hsa-mir-30d, hsa-mir-548a-1, hsa-mir-369, hsa-mir-3151, hsa-mir-572, hsa-mir-615, hsa-mir-384, hsa-mir-3130-2, hsa-mir-105-2, hsa-mir-208a, hsa-mir-18b, hsa-mir-938, hsa-mir-218-1, hsa-mir-512-2, hsa-mir-320c-1, hsa-mir-548a-3, hsa-mir-758, hsa-mir-517c, hsa-mir-621, hsa-mir-509-2, hsa-mir-345, hsa-mir-1303, hsa-mir-378a,
hsa-mir-550b-1, hsa-mir-628, hsa-mir-378c, hsa-mir-1302-1, hsa-mir-143, hsa-mir-1179, hsa-mir-590, hsa-mir-642a, hsa-mir-375, hsa-mir-519a-2, hsa-mir-513a-1, hsa-mir-363, hsa-mir-16-1, hsa-mir-873, hsa-mir-25, hsa-mir-942, hsa-mir-370, hsa-mir-3130-1, hsa-let-7a-3, hsa-mir-29b-2, hsa-mir-103a-1, hsa-mir-302c, hsa-mir-708, hsa-mir-19b-1, hsa-mir-1233-2,
hsa-mir-302e, hsa-mir-125a, hsa-mir-103b-1, hsa-mir-922, hsa-mir-601, hsa-mir-503, hsa-mir-550a-2, hsa-mir-378e, hsa-mir-133a-1, hsa-mir-577, hsa-mir-151a, hsa-mir-150, hsa-mir-320d-2, hsa-mir-525, hsa-mir-190b, hsa-mir-650, hsa-mir-1909, hsa-mir-642b, hsa-mir-589, hsa-mir-519d, hsa-mir-1266, hsa-mir-323a, hsa-mir-31, hsa-mir-520g, hsa-mir-302a,
hsa-mir-1302-2, hsa-mir-130b, hsa-mir-520d, hsa-mir-617, hsa-mir-1285-1, hsa-mir-575, hsa-mir-569, hsa-mir-514a-2, hsa-mir-487b, hsa-mir-200c, hsa-mir-516a-1, hsa-mir-320d-1, hsa-mir-1271, hsa-mir-33a, hsa-mir-548b, hsa-mir-191, hsa-mir-372, hsa-mir-99a, hsa-mir-411, hsa-mir-216a, hsa-mir-4257, hsa-mir-1322, hsa-mir-30c-1, hsa-mir-328, hsa-mir-129-1,
hsa-mir-218-2, hsa-mir-1234, hsa-mir-675, hsa-mir-24-1, hsa-mir-512-1, hsa-mir-320c-2, hsa-mir-133b, hsa-mir-92a-1, hsa-mir-98, hsa-mir-146a, hsa-mir-657, hsa-mir-516a-2, hsa-mir-320a, hsa-mir-7-3, hsa-mir-376b, hsa-mir-718, hsa-mir-632, hsa-mir-425, hsa-mir-941-3, hsa-mir-652, hsa-mir-187, hsa-mir-126, hsa-mir-302b, hsa-mir-602, hsa-mir-513c,
hsa-mir-1285-2, hsa-mir-516b-1, hsa-mir-149, hsa-mir-507, hsa-mir-194-1, hsa-mir-148a, hsa-mir-487a, hsa-mir-612, hsa-mir-3179-1, hsa-mir-483, hsa-mir-374a, hsa-mir-450a-2, hsa-mir-9-1, hsa-mir-492, hsa-mir-711, hsa-mir-766, hsa-mir-518a-1, hsa-mir-100, hsa-mir-515-2, hsa-mir-1247, hsa-mir-140, hsa-mir-638, hsa-mir-518a-2, hsa-mir-499b, hsa-mir-377,
hsa-mir-27b, hsa-mir-223, hsa-mir-200b, hsa-mir-19a, hsa-mir-153-1, hsa-mir-1224, hsa-mir-448, hsa-mir-20a, hsa-mir-517a, hsa-mir-944, hsa-mir-204, hsa-mir-10b, hsa-mir-1228, hsa-mir-181b-1, hsa-mir-545, hsa-mir-941-4, hsa-mir-663a, hsa-mir-765, hsa-mir-373, hsa-mir-659, hsa-mir-101-2, hsa-mir-582, hsa-mir-583, hsa-mir-137, hsa-mir-663b,
hsa-mir-1-2, hsa-mir-193a, hsa-mir-122, hsa-mir-367, hsa-mir-501, hsa-mir-493, hsa-mir-17, hsa-mir-147a, hsa-mir-518e, hsa-mir-208b, hsa-mir-514a-3, hsa-mir-95, hsa-mir-7-2, hsa-mir-30b, hsa-let-7i, hsa-mir-33b, hsa-mir-329-1, hsa-mir-1323, hsa-mir-323b, hsa-mir-376a-1, hsa-mir-320e, hsa-mir-138-1, hsa-mir-197, hsa-mir-760, hsa-mir-561,
hsa-mir-1258, hsa-mir-542, hsa-mir-376c, hsa-mir-552, hsa-mir-127, hsa-mir-548c, hsa-mir-451b, hsa-mir-141, hsa-mir-518b, hsa-mir-624, hsa-mir-504, hsa-mir-378i, hsa-mir-635, hsa-mir-1301, hsa-mir-518f, hsa-mir-654, hsa-mir-199a-2, hsa-mir-1293, hsa-mir-135a-2, hsa-mir-190a, hsa-mir-1273c, hsa-mir-491, hsa-mir-1287, hsa-mir-630, hsa-mir-9-3,
hsa-mir-1233-1, hsa-mir-145, hsa-mir-1302-8, hsa-mir-494, hsa-mir-548d-1, hsa-mir-519b, hsa-mir-23a, hsa-mir-34b, hsa-mir-30c-2, hsa-mir-598, hsa-mir-1302-7, hsa-mir-509-3, hsa-mir-155, hsa-mir-539, hsa-mir-34a, hsa-let-7f-1, hsa-mir-326, hsa-mir-30e, hsa-mir-455, hsa-mir-489, hsa-mir-92a-2, hsa-mir-9-2, hsa-mir-107, hsa-mir-26a-2, hsa-mir-935,
hsa-mir-301b, hsa-mir-198, hsa-mir-591, hsa-mir-199a-1, hsa-mir-324, hsa-mir-135a-1, hsa-mir-410, hsa-mir-450b, hsa-mir-125b-2, hsa-mir-29b-1, hsa-mir-1275, hsa-mir-574, hsa-mir-1286, hsa-mir-584, hsa-mir-330, hsa-mir-371a, hsa-mir-1469, hsa-mir-148b, hsa-mir-1227, hsa-mir-1299, hsa-mir-550b-2, hsa-mir-181a-2, hsa-let-7g, hsa-mir-142, hsa-mir-124-2,
hsa-mir-96, hsa-mir-3179-2, hsa-mir-101-1, hsa-mir-342, hsa-mir-513a-2, hsa-mir-152, hsa-mir-320b-2, hsa-mir-2110, hsa-mir-199b, hsa-mir-3940, hsa-mir-181c, hsa-mir-19b-2, hsa-mir-215, hsa-mir-378d-1, hsa-mir-424, hsa-mir-181a-1, hsa-mir-382, hsa-mir-1245b, hsa-mir-194-2, hsa-mir-1296, hsa-mir-520f, hsa-mir-130a, hsa-mir-660, hsa-mir-381, hsa-mir-1290,
hsa-mir-1249, hsa-mir-1183, hsa-mir-614, hsa-mir-383, hsa-mir-454, hsa-mir-571, hsa-mir-514a-1, hsa-mir-619, hsa-mir-106b, hsa-mir-22, hsa-mir-409, hsa-mir-647, hsa-mir-769, hsa-mir-603, hsa-mir-1302-5, hsa-mir-3186, hsa-mir-154, hsa-mir-320b-1, hsa-mir-596, hsa-mir-449b
